# femoral artery

Organism: Homo sapiens
Source: TISSUES (Jensen lab), knowledge channel; confidence from 1 to 5
Aspect: BrendaTissueOBO

The main artery of the thigh, supplying blood to the groin and lower extremity.

Genes annotated directly (1):
- ADH1B (alcohol dehydrogenase 1B (class I), beta polypeptide): confidence 4, UniProtKB-RC

Identifier: BTO:0001624
Parent terms: is a artery
